GOBP_REGULATION_OF_KERATINOCYTE_PROLIFERATION
Homo sapiens, MSigDB 2026.2.Hs, GO biological process

regulation of keratinocyte proliferation

Exact source: GO:0010837

Members (35):
HAS2 OVOL2 PTPRK IL17RA TRAF3IP2 MIR21 YAP1 ZFP36L1 EPPK1 IL25 IL17RB GPR15LG CDH3 FGF10 FGF7 SNAI2 TGM1 STXBP4 LRG1 NOTCH2 EXTL3 AREG MIR125B1 MDK KLF9
REG3G REG3A VDR OVOL3 FGFR2 SRSF6 PRKD1 ZFP36 CASK MED1
